Organism: Homo sapiens
Source: ChEA3 tissue library, cervix
Content: genes co-expressed with the factor in samples of this tissue

Co-expressed genes (300):
HMGN1P36, TNS1, DUOX1, SH3TC1, C4A, IGHG1, IGLV2-14, RP11-43D4.2, IGHV3-13, TNFRSF18, IGLC2, IGHV4-59, CIITA, IGHV3-23, TRBJ1-6, RP11-1094M14.8, IGHV3-33, IGHV4-39, ZAP70, CD5, ERN1, RP11-120K18.3, XAGE1A, STAB1, IGHV3-49,
IGKV3-20, NOTCH1, H6PD, IGHV2-5, NLRC5, IGLV1-40, GPR15, C1QC, IGHA2, IGLV1-44, IGLV2-11, TRBJ1-5, IGHV4-28, IGHJ3P, TRAJ29, IGHV4-55, IGHJ1, PPP1R16B, IGHV1-58, IGHV3-63, IGHV3-21, IGHV4-34, DGLUCY, IGHV1-18, IGLV3-19,
TRBV5-1, IGHV3-7, PPEF2, ESAM, PLXNB1, TRBJ1-4, AC069213.4, IGHV3-6, IGLJ3, RP11-294C11.2, RPL23AP23, PLXNA1, TNRC18, SIGLEC1, IGHV3-72, GIMAP1-GIMAP5, CX3CL1, IGLV1-47, GPR174, IGHV3-62, IGHV3-15, HBA2, IDUA, SORBS1, PLLP,
IGHV3-74, CD3E, UBA7, PKD1P5, IGLL5, PTP4A3, IGKV3-15, COL18A1, TAP1, IGKV1-8, HLA-E, H3C11, IGLV7-43, AC233755.1, CSPG4P12, IGHV3-73, ENPP7P12, PLEKHM1, TBC1D10C, JMJD7-PLA2G4B, AC233755.2, DOCK6, TYMP, IGKV3-11, ZNF750,
FCGBP, CCR8, IGLV2-8, IGLC1, IGHJ4, C4B_2, OR2I1, IGLV3-21, DUOXA1, IGHV3-30, RP3-509L4.3, IGLV3-25, IGHJ3, IGHG2, GGT5, VWA1, IGHA1, BPIFA3, IGLV3-27, IGLV5-45, TRAJ6, TRBV19, APOL6, C4B, CELSR1,
IGHV1OR15-9, IGHV3-48, WDR91, IGHV1-69-2, IGKV1D-39, KRT15, TRBJ1-2, IGHV3-11, RP11-592P9.3, IGHV3-60, IGKV3D-20, TCF3P1, GFRA2, IGKV2-28, IGHV1-46, PML, MPV17L, ABCA13, IGHG3, AC096921.2, IGLV1-36, IGKV6D-21, SPATA20, IGLV3-1, EPHB3,
ADAM8, B4GALNT3, IGLV1-51, RP11-958N24.1, PRSS45P, TEP1, IGKV2-24, IGLV2-23, NRSN1, IGKV1-5, CASZ1, IGHV3-53, CD6, TMEM14EP, NPIPB4, LLNLF-176F2.1, IGHJ2P, TRBV18, CHRD, LCN6, WDFY4, PTGDS, TNXB, IGHV6-1, SH3BP2,
GRAP2, DTX2, COL27A1, IGKV1-33, CALB2, EBF4, GIMAP3P, NOTCH3, VPS13D, CTB-152G17.5, AKR1E2, SIT1, ROBO3, IGLV3-10, KDM4B, SAMD4A, STK40, IGHJ2, UNC5B, SPOCK2, IGHJ5, ACKR1, TRBV7-6, RP11-210K20.6, IGHV1-14,
IGHV4-61, CRISPLD2, IGHV1-24, RNF213, CYP51A1P3, IGLV8-61, TRAJ38, HECTD4, MTMR3, HEYL, IGHV1OR15-2, ARHGEF28, SOD3, E2F3P1, IGLV6-57, LTB4R2, ZXDC, IGKV2D-40, HAPLN3, A2M, SGSM2, CEACAM21, RP11-368J22.2, NTN1, CBX7,
DTX2P1, RP11-293A21.2, ATP5MC2P3, CSF3, TGM2, H3C12, CH17-60O17.5, IGHV3-20, CD7, RPL17P40, IGKV2-29, IGKV4-1, H4C13, LAMC3, ZNF471, TSPYL6, ADAMTS2, PRDX3P4, ARHGEF10L, PKD1P1, TRBV20-1, IGHV5-51, TRAJ19, SLC17A9, AC133141.1,
SOX21, TNFRSF4, PPP1R12B, APOE, RP11-320P11.1, CLDN4, IGLVI-70, IGKV1-12, TRAPPC12, NFATC1, PTX3, AQP1, IGLV4-69, SHC2, CYP4Z1, SLC45A4, TRAV21, TIFAB, ABCC10, RP11-231N9.1, IGHV3OR16-8, IGKV2D-29, PARP10, LGALS7, IGLV9-49,
HCG4P11, RP11-395P16.1, AOPEP, FUT3, ADAMTS9, NPLOC4, TRBV9, CFLAR, LOXL4, TRPV4, IGHV1-67, SZT2, PLCH2, RP11-390P2.2, HLA-B, CUL9, IGHM, AL513122.2, HS3ST4, IGFBP5, TRAJ50, H4C6, VANGL2, DYSF, GAPDHP54

Transcription factor: AKNA (AT-hook transcription factor)
